# beta-aspartyl-peptidase activity

Organism: Sus scrofa
Source: Gene Ontology annotations
Aspect: molecular function
Evidence codes: IBA biological aspect of ancestor; IEA electronic annotation

Catalysis of the cleavage of a beta-linked aspartic residue from the N-terminus of a polypeptide.

Genes annotated directly (1):
- ASRGL1 (asparaginase and isoaspartyl peptidase 1): enables, IEA; IBA

Identifier: GO:0008798
Parent terms: is a omega peptidase activity; is a threonine-type peptidase activity
